calcium-dependent ATPase activity
Drosophila melanogaster, Gene Ontology annotations

Catalysis of the reaction: ATP + H2O = ADP + phosphate. This reaction requires the presence of calcium ion (Ca2+).

Identifier: GO:0030899
Parent terms: is a ATP-dependent activity
Aspect: molecular function
Evidence codes: IDA direct assay

Genes annotated directly (1):
- didum (dilute class unconventional myosin): enables, IDA PMID:25940004
